# excinuclease ABC activity

Organism: Escherichia coli K-12
Source: Gene Ontology annotations
Aspect: molecular function
Evidence codes: IDA direct assay; IEA electronic annotation

Catalysis of the hydrolysis of ester linkages within deoxyribonucleic acid at sites flanking regions of damaged DNA to which the Uvr ABC excinuclease complexes bind.

Genes annotated directly (3):
- uvrA (UvrABC excision nuclease subunit A): enables, IEA
- uvrB (UvrABC excision nuclease subunit B): enables, IEA
- uvrC (UvrABC excision nuclease subunit C): enables, IEA

Complexes and other annotated entities (1):
- UvrBC excinuclease repair complex: enables, IDA PMID:10671556

Identifier: GO:0009381
Parent terms: is a DNA endonuclease activity; is a hydrolase activity, acting on ester bonds
